Organism: Homo sapiens
Source: Harmonizome dataset CTD Gene-Disease Associations
Set type: disease
Association: gene-disease associations by manual literature curation
Measurement: association by literature curation

Genes (437):
TIMELESS, OTULINL, SGPP1, NRAS, NOD2, CCNB2, CCNB1, ASPM, NCF2, DEGS1, SERPINE1, SLC25A3, DUSP10, COLGALT1, TMEM100, SLC30A5, NNT, ARMC1, DICER1, LILRB5, LILRB2, SLBP, LRRC59, FAM3A, OSBPL3,
MARCHF7, PCLAF, SEC23A, ECT2, ZCCHC2, PLEK, SEC23IP, DTL, IL11RA, CYB5R4, CD4, NUSAP1, RCOR1, LAPTM5, YES1, ENAH, CUL4B, CD163, BTK, CD1D, CELF2, CD14, PTX3, IMPA1, MS4A4A,
ADAMTS1, RACGAP1, MERTK, GGCT, SNX2, ABCA1, TPX2, RECQL, ACTR2, GNG12, STX6, KIF2A, KIF23, KYNU, HMGN4, ERLIN1, TNFAIP8, SLC43A3, FAM216A, PPP1R2, RAD51, UGCG, RNF138, MYO1F, CEP55,
NMU, LPGAT1, RASSF2, CYRIA, CYRIB, BCAT1, CPSF6, BMAL2, HEXB, TRAM1, TGFB1, VAMP8, TGFBI, CORO1C, YWHAZ, SLC20A1, ARHGAP11A, LITAF, TNFSF13, SLC39A8, NXT2, ANKRD10, C1QB, GPR183, MINPP1,
ETNK1, TLK1, ASCC3, KIF20A, MKI67, BUB1B, NCKAP1L, BIRC5, CCT5, PABPC4, IQGAP1, DDX3X, SPC25, METAP2, TEX264, C1QA, VSIG4, FASTKD2, MFSD1, SELL, MCUR1, AIM2, C21orf91, MSH6, SERBP1,
YTHDF3, ST3GAL5, WIPF1, CHEK1, GINS1, C2, CP, SRPX, CDC50A, PGRMC1, RUBCNL, HJURP, SRGN, ELOVL6, PDS5A, TYROBP, PRRC1, ST6GALNAC2, HPSE, YIPF5, OXSR1, MYO5A, SELENOT, CCNL1, SLC1A3,
APOBEC3B, RAB32, PDCD6IP, HSPA4, TTK, NDC80, IFNGR1, IARS2, ACSL1, TRIM37, AP1AR, CHUK, SELE, ATP2B1, CFHR3, NAMPT, PTPRE, PTPRC, TFPI, IRF8, SNX24, ITK, CRLF3, FOSL1, AGL,
AGT, ATP6AP2, LIPA, PTTG1, CFHR1, MBNL1, SRSF1, PIGR, ATP6V1B2, SCARA3, UCP2, FPR3, GBE1, GASK1B, PTEN, PIK3CA, RAB11FIP2, SLAMF8, CAPRIN1, SLC9A6, FAP, RFWD3, LEPROTL1, ATP5PB, PSME3,
IGAN1, CCR1, CCR2, CBFB, SMCHD1, TFEC, CD44, GAS7, PTP4A1, ITFG1, TBL1XR1, SAT1, CENPA, TLR2, TLR1, TLR4, TLR8, CCR5, OSMR, ITGB2, TMEM135, HCLS1, CDKN3, UBE2G1, TNFRSF21,
SSR1, APOC1, DOCK10, TMED2, CD53, MFSD11, BUB1, MAPK1, DSC2, NEIL3, PTPN22, PLEKHF2, MSR1, PDHX, FOXM1, MAD2L1, BPNT2, DSP, CAPZA2, DOCK2, ATAD2, LAIR1, ADORA3, COL21A1, GLRX3,
MAN1A1, POLE3, PLAU, PSAP, PHLDA1, SYPL1, IGFBP1, AKIRIN1, MAT2A, RB1, ZBED4, ADAM9, ACVR1, PDXDC1, LHFPL2, PBK, PRKD3, RARS1, F12, DNAJC10, ADAMDEC1, DCLK1, EREG, MOB1A, ITGA2,
LIF, PLA2G7, PCNA, ADAM10, ADAM12, G3BP1, SAMSN1, ADSS2, ABI1, TIMP1, GLIPR1, ITCH, PIMREG, EVI2B, ITGA4, CHST2, ITGAX, ITGAM, ABCE1, VMP1, ERGIC2, DLGAP5, OIP5, HLA-DQB1, EVI2A,
RASA1, SYNCRIP, FANCI, SLC6A20, TYMS, CTSS, GPR65, GNS, VAV3, DEFA5, PROS1, YWHAH, PTHLH, NID1, AOAH, ERO1A, ALG6, AZIN1, AGPS, MNDA, RAB27A, CSF1R, SSX2IP, RGS4, CDK2AP1,
CAB39, SLC38A2, RRM2, ARL6IP5, GALNT7, GALNT1, KIF14, KIF15, KIF11, NLRP3, PSEN1, SLC25A24, HPF1, PSTPIP2, SNX10, PRC1, HMMR, RPE, MTRR, IL10RA, PARPBP, GPNMB, CCNC, KIF18A, ANXA5,
CDC20, KCTD3, MMP12, CDCP1, PRDX3, CD36, RNASE2, RNASE6, TOP2A, NPL, CENPN, CENPF, CENPU, EZH2, PGGT1B, MELK, RFPL3S, FBXL4, GALK2, MAP3K7, CD37, CD3G, RHOA, SMC4, HIGD1A,
METTL18, DYRK2, EIF2S1, EFR3A, OSBPL11, MS4A6A, LYPLA1, LAT2, OLR1, IL13RA1, LMNB1, APPL2, ZNHIT3, ACE, ME2, TM9SF2, CYBB, KPNA2, HMOX1, TAF9, AURKB, AURKA, NEK4, ARHGAP22, ZBTB35,
TFG, ICMT, MARCKS, HLTF, SAMHD1, CHMP2B, MACROH2A1, H2AZ1, UBE2D3, ARFGEF1, ARFGEF2, GABPB1, PLOD2, CMPK1, FUT4, MMP9, MMP1, MAN2B1, TMX1, LCP1, RPRD1A, NCAPG, RAB8B, IPO7, SLC7A5,
PRNP, KIF4A, ZWINT, TIGAR, NDC1, TMPO, CANX, ALOX5AP, MMD, C5AR1, CARD9, CD80

Gene list: Glomerulonephritis, IGA
Link: http://ctdbase.org/detail.go?type=disease&acc=MESH:D005922
